Organism: Homo sapiens
Source: Enrichr library Elsevier Pathway Collection
Set type: genes taking part in a curated pathway
Resource: http://www.transgene.ru/disease-pathways/

Genes (108):
- MSH6 (mutS homolog 6)
- PIK3R1 (phosphoinositide-3-kinase regulatory subunit 1)
- MAPK3 (mitogen-activated protein kinase 3)
- HBEGF (heparin binding EGF like growth factor)
- MAPK1 (mitogen-activated protein kinase 1)
- DLL4 (delta like canonical Notch ligand 4)
- PRKCA (protein kinase C alpha)
- KITLG (KIT ligand)
- MAP2K1 (mitogen-activated protein kinase kinase 1)
- TCF7 (transcription factor 7)
- SMAD3 (SMAD family member 3)
- EGFR (epidermal growth factor receptor)
- FOS (Fos proto-oncogene, AP-1 transcription factor subunit)
- NFKBIA (NFKB inhibitor alpha)
- PARP2 (poly(ADP-ribose) polymerase 2)
- TADA3 (transcriptional adaptor 3)
- EGF (epidermal growth factor)
- BARD1 (BRCA1 associated RING domain 1)
- KDR (kinase insert domain receptor)
- KAT2A (lysine acetyltransferase 2A)
- TGFA (transforming growth factor alpha)
- JUN (Jun proto-oncogene, AP-1 transcription factor subunit)
- KIT (KIT proto-oncogene, receptor tyrosine kinase)
- MLH1 (mutL homolog 1)
- RAF1 (Raf-1 proto-oncogene, serine/threonine kinase)
- VEGFA (vascular endothelial growth factor A)
- APC (APC regulator of Wnt signaling pathway)
- TRAF2 (TNF receptor associated factor 2)
- CASP3 (caspase 3)
- MSH2 (mutS homolog 2)
- JAG2 (jagged canonical Notch ligand 2)
- VEGFC (vascular endothelial growth factor C)
- FZD7 (frizzled class receptor 7)
- AREG (amphiregulin)
- CASP9 (caspase 9)
- BCL2L1 (BCL2 like 1)
- MAP2K3 (mitogen-activated protein kinase kinase 3)
- PTEN (phosphatase and tensin homolog)
- TGFB1 (transforming growth factor beta 1)
- GSK3B (glycogen synthase kinase 3 beta)
- TP53 (tumor protein p53)
- AKT1 (AKT serine/threonine kinase 1)
- SHC1 (SHC adaptor protein 1)
- TNFRSF10B (TNF receptor superfamily member 10b)
- LRP6 (LDL receptor related protein 6)
- JAK2 (Janus kinase 2)
- MAP3K14 (mitogen-activated protein kinase kinase kinase 14)
- STAT5A (signal transducer and activator of transcription 5A)
- NBN (nibrin)
- TADA2A (transcriptional adaptor 2A)
- RAD50 (RAD50 double strand break repair protein)
- BCL2 (BCL2 apoptosis regulator)
- CTNNB1 (catenin beta 1)
- SP1 (Sp1 transcription factor)
- BAX (BCL2 associated X, apoptosis regulator)
- SMAD4 (SMAD family member 4)
- CREBBP (CREB binding lysine acetyltransferase)
- SOS1 (SOS Ras/Rac guanine nucleotide exchange factor 1)
- PALB2 (partner and localizer of BRCA2)
- JAG1 (jagged canonical Notch ligand 1)
- SMURF1 (SMAD specific E3 ubiquitin protein ligase 1)
- TRADD (TNFRSF1A associated via death domain)
- NRG1 (neuregulin 1)
- LEF1 (lymphoid enhancer binding factor 1)
- KAT2B (lysine acetyltransferase 2B)
- BRCA1 (BRCA1 DNA repair associated)
- PARP1 (poly(ADP-ribose) polymerase 1)
- MYC (MYC proto-oncogene, bHLH transcription factor)
- NOTCH1 (notch receptor 1)
- TNFRSF10A (TNF receptor superfamily member 10a)
- DVL1 (dishevelled segment polarity protein 1)
- SRC (SRC proto-oncogene, non-receptor tyrosine kinase)
- AXIN1 (axin 1)
- PIK3CA (phosphatidylinositol-4,5-bisphosphate 3-kinase catalytic subunit alpha)
- MAP2K6 (mitogen-activated protein kinase kinase 6)
- MYSM1 (Myb like, SWIRM and MPN domains 1)
- MRE11 (MRE11 double strand break repair nuclease)
- FLT4 (fms related receptor tyrosine kinase 4)
- APAF1 (apoptotic peptidase activating factor 1)
- MTOR (mechanistic target of rapamycin kinase)
- STAT3 (signal transducer and activator of transcription 3)
- CREB1 (cAMP responsive element binding protein 1)
- FOXO1 (forkhead box O1)
- BRIP1 (BRCA1 interacting DNA helicase 1)
- BAD (BCL2 associated agonist of cell death)
- MAPK14 (mitogen-activated protein kinase 14)
- LRP5 (LDL receptor related protein 5)
- VEGFD (vascular endothelial growth factor D)
- SMURF2 (SMAD specific E3 ubiquitin protein ligase 2)
- TNFSF10 (TNF superfamily member 10)
- DLL1 (delta like canonical Notch ligand 1)
- EP300 (EP300 lysine acetyltransferase)
- MSH3 (mutS homolog 3)
- JAK1 (Janus kinase 1)
- MAP3K5 (mitogen-activated protein kinase kinase kinase 5)
- MDM2 (MDM2 proto-oncogene)
- CYCS (cytochrome c, somatic)
- FLT1 (fms related receptor tyrosine kinase 1)
- MAP2K2 (mitogen-activated protein kinase kinase 2)
- CSNK1A1 (casein kinase 1 alpha 1)
- SMAD2 (SMAD family member 2)
- BRCA2 (BRCA2 DNA repair associated)
- ADAM17 (ADAM metallopeptidase domain 17)
- TGFBR1 (transforming growth factor beta receptor 1)
- GRB2 (growth factor receptor bound protein 2)
- PDPK1 (3-phosphoinositide dependent protein kinase 1)
- RAD51 (RAD51 recombinase)
- FOXO3 (forkhead box O3)

Set: Breast Cancer
